RGS14 (Homo sapiens): relations recorded in MSigDB transcription factor motif sets

RGS14 has its expression controlled by ETS1; ETS2; ETV7; GABPA; GABPB2; KAT2B; PAX4; RUNX1; RUNX2; ZIC1.